microRNA set: activation of cysteine-type endopeptidase activity involved in apoptotic process by cytochrome c (GO:0008635)
Species: Rattus norvegicus
Database: miEAA, GO Annotations indirect mature

microRNAs (2):
rno-miR-133a-3p, rno-miR-29a-3p
